Organism: Drosophila melanogaster
Source: Gene Ontology annotations
Aspect: cellular component
Evidence codes: IBA biological aspect of ancestor; IEA electronic annotation; ISS sequence or structural similarity; NAS non-traceable author statement

Genes annotated directly (2):
- Clc: part of, NAS PMID:18356056; ISS
- Chc: part of, NAS PMID:18356056; IEA; ISS; IBA

GO term: clathrin complex
A protein complex that consists of three clathrin heavy chains and three clathrin light chains, organized into a symmetrical three-legged structure called a triskelion. In clathrin-coated vesicles clathrin is the main component of the coat and forms a polymeric mechanical scaffold on the vesicle surface.
Identifier: GO:0071439
Synonyms: clathrin triskelion
Parent terms: is a membrane protein complex; part of clathrin coat
